# Contracture of the proximal interphalangeal joint of the 4th toe

Organism: Homo sapiens
Source: Human Phenotype Ontology gene annotations

The proximal interphalangeal joint of the 4th toe cannot be straightened actively or passively.

Genes with this phenotype in their diseases (1):
- PPP2R5D (protein phosphatase 2 regulatory subunit B'delta): Houge-Janssens syndrome type 1 (ORPHA:457279, very rare)

Identifier: HP:0100350
Synonyms: Camptodactyly of the 4th toe; Camptodactyly of the fourth toe; Contracture of the innermost hinge joint of the 4th toe
Parent terms: is a Camptodactyly of toe; is a Flexion contracture of the 4th toe
